# regulation of cell adhesion mediated by integrin (GO:0033628)

Organism: Mus musculus
Source: miEAA, GO Annotations indirect mature

microRNAs (34):
mmu-miR-466i-3p mmu-miR-1192 mmu-miR-3100-5p mmu-miR-7a-5p mmu-miR-466f-3p mmu-miR-362-3p mmu-miR-344d-3p mmu-miR-384-3p mmu-miR-34b-5p mmu-miR-466m-3p mmu-miR-466o-3p mmu-miR-344e-3p mmu-miR-495-3p mmu-miR-759 mmu-miR-298-5p mmu-miR-17-5p mmu-miR-149-5p mmu-miR-3964 mmu-miR-5113 mmu-miR-1953 mmu-miR-450b-3p mmu-miR-410-3p mmu-miR-543-3p mmu-miR-3090-3p mmu-miR-340-5p
mmu-miR-10b-5p mmu-miR-3082-5p mmu-let-7b-5p mmu-miR-425-5p mmu-miR-329-3p mmu-miR-10a-5p mmu-miR-541-5p mmu-miR-181a-5p mmu-miR-3057-3p
